Organism: Homo sapiens
Source: Probes & Drugs

Targets (8):
- ALB (albumin): biochemical pActivity 5.62
- CNR1 (cannabinoid receptor 1): biochemical pActivity 4.66
- DRD1 (dopamine receptor D1): cellular pActivity 4.92
- MAOA (monoamine oxidase A): biochemical pActivity 4.75
- OPRD1 (opioid receptor delta 1): biochemical pActivity 4.52
- PDE3A (phosphodiesterase 3A): biochemical pActivity 4.62
- PDE4D (phosphodiesterase 4D): biochemical pActivity 4.99
- TTR (transthyretin): binding agent, stabiliser; biochemical pActivity 8.7; drug target

Compound: TAFAMIDIS
